Transcription factor: ZNF441 (zinc finger protein 441)
Species: Homo sapiens
Database: ChEA3 tissue library, breast
Content: genes co-expressed with the factor in samples of this tissue

Co-expressed genes (300):
ARHGAP15, SHPRH, ZSCAN30, RPS4XP5, CCDC144BP, CCDC144A, CYP46A1, FBXO15, CCDC91, INTU, NOPCHAP1, ADAM32, CCDC171, ZNF471, RPAP2, FCRL5, ZNF280D, HMGB3P18, MIPOL1, ODF2L, REL, CFAP69, ZNF37A, ARID4B, FAM228B,
ZNF37BP, SZT2, PGBD2, SPTLC3, N4BP2, PUS7L, SLFN12L, ASB3, SPEF2, CCDC122, GADL1, GCC2, ANKRD36BP2, TIGD1, PLEKHA5, SPINK9, HTN1, CCDC169, ZNF562, GPR174, AL354822.1, MTRFR, ZNF559, CCDC90B, ZNF528,
FRK, LDHAL6CP, BDP1, LCLAT1, PCF11, TCTN1, TPTEP1, ASTN2, WTIP, ZNF480, USP33, TBC1D32, SULT1B1, DZIP3, KPNA5, TMEM212, CNTRL, STK3, ZC3H6, CIBAR2, ATP9B, CLN5, PIAS1, BLOC1S6, EFCAB6,
RESF1, LRTM3, ERVW-1, TFPI, B4GALNT2, ADAMTSL3, CECR7, OR2W1, EFCAB3, BAZ2B, ORC4, CCDC30, SPATA6L, PPIP5K2, WFDC11, RP11-124L9.2, ANGEL2, TMEM45A, AP002962.1, CYB5R4, CYP3A5, FER, TPRXL, STK33, ZNF440,
WDPCP, WDR19, RP11-654E17.2, CLEC2D, CEP290, GOLGA2P5, LYPLA1P1, PCDHA4, AC013267.1, OR1A2, BCO2, ZNF439, RP11-686D22.2, ZNF621, XRCC2, TMEM106B, KIAA1328, RP11-536C10.3, TPH2, IL2, EPPIN, FGF13, NPAT, RP11-539D10.1, ALPK1,
RPS3AP29, RP11-484L7.2, DYNAP, DDHD1, UGGT2, FAM241A, PGM5P2, APOL4, RP11-749H20.3, RP11-504P24.3, CCDC125, RP11-153M7.3, UNC80, ABCA9, TTC34, EYS, REV3L, CCDC66, CIMIP6, PIK3C3, KLRD1, TEX35, MYLK3, ANKRD12, SCART1,
SLC38A6, TCAF2, IL21, ALG11, FSIP2, CAPS2, MORC4, RP11-737O24.3, TRBV5-6, N4BP2L2, TRAV2, ZNF670-ZNF695, GSTM2, THUMPD1, PHB1P13, CEP162, ZNF264, RP11-107K17.2, ANKRD20A19P, RP11-325P15.2, TEX9, AC024560.3, ICE2, HLA-DQA1, AL023806.1,
AKR1B15, TMEM67, HELB, ATM, SIRPB3P, PARP15, TMEM182, MAB21L3, ZNF611, SYCP1, FNTA, ATP10B, GLIPR1L2, MOSPD2, FBXL2, POLR1HASP, CD69, ABCC9, ATXN3, DNAH6, DNAJC10, CEP135, ZNF493, POTEC, JMJD1C,
AC007326.1, RTKN2, ZNF615, HTN3, ZNF154, KCNV1, LINC00680, PGGT1BP1, GYG2P1, THAP6, ADCY2, ALG9, AP000295.9, HOOK3, AC000367.1, CFLAR, RP11-446E9.1, FOXD4L5, EFHC1, RP11-477E3.2, HMGB1P17, GSG1, NECTIN4-AS1, TECRL, RASEF,
ACSM2A, AHI1, TMC2, ZNF519, RP11-627K11.3, ANKRD20A3P, NKTR, BRD10, ACOT11, CDKL5, IFNG, TOGARAM2, TRBV21-1, SFT2D2, ZNF292, LRRFIP1, SCAPER, NCAPGP1, DELEC1, ANKRD36C, AC073333.1, ZNF445, BOD1L1, ZNF506, XAF1,
RP11-1023L17.1, IGFL4, POU5F2, ZNF844, SMAD2, C12orf76, HSD17B2, CTD-2311M21.2, ZNF814, CACNB4, RP11-574M7.1, AL022237.3, ZNF667, ZMAT1, ZNF736, GOLGB1, ANKRD36, CEP57, ZNF233, TRAV8-1, ALG10B, RP11-453N18.1, ZNF586, SYN3, TBCK,
DNHD1, ZNF549, TRIM22, KCNE4, C4BPB, GNRHR2, MPV17L, ZNF829, AC008072.1, CTNNA2, SPDYE16, CYSLTR1, MARK2P6, XKR9, RDH16, RUFY2, RP11-726G1.1, TTC14, TEX12, DNAH8, AC016772.4, TRBV12-5, ZNF571, ZNF43, XRN1
